Organism: Homo sapiens
Source: DisGeNET, curated associations
Class: Pathologic Function

Associated genes (26):
- APOA1 (apolipoprotein A1): score 0.30; CTD; 1 papers
- CALCA (calcitonin related polypeptide alpha): score 0.30; CTD; 1 papers
- CASP3 (caspase 3): score 0.30; CTD; 1 papers
- CASP8 (caspase 8): score 0.30; CTD; 1 papers
- CASP9 (caspase 9): score 0.30; CTD; 1 papers
- CAT (catalase): score 0.30; CTD; 1 papers
- COL2A1 (collagen type II alpha 1 chain): score 0.30; CTD; 4 papers
- GSR (glutathione-disulfide reductase): score 0.30; CTD; 1 papers
- IL6 (interleukin 6): score 0.30; CTD; 1 papers
- CXCL8 (C-X-C motif chemokine ligand 8): score 0.30; CTD; 1 papers
- IL11 (interleukin 11): score 0.30; CTD; 1 papers
- INS (insulin): score 0.30; CTD; 1 papers
- KNG1 (kininogen 1): score 0.30; CTD; 1 papers
- OXT (oxytocin/neurophysin I prepropeptide): score 0.30; CTD; 2 papers
- POMC (proopiomelanocortin): score 0.30; CTD; 3 papers
- MAP2K6 (mitogen-activated protein kinase kinase 6): score 0.30; CTD; 1 papers
- PTGS2 (prostaglandin-endoperoxide synthase 2): score 0.30; CTD; 1 papers
- PTHLH (parathyroid hormone like hormone): score 0.30; CTD; 1 papers
- SLC9A1 (solute carrier family 9 member A1): score 0.30; CTD; 1 papers
- SLC9A2 (solute carrier family 9 member A2): score 0.30; CTD; 1 papers
- SLC9A3 (solute carrier family 9 member A3): score 0.30; CTD; 1 papers
- STAT6 (signal transducer and activator of transcription 6): score 0.30; CTD; 1 papers
- TAC1 (tachykinin precursor 1): score 0.30; CTD; 1 papers
- TNF (tumor necrosis factor): score 0.30; CTD; 1 papers
- VIP (vasoactive intestinal peptide): score 0.30; CTD; 1 papers
- AMN (amnion associated transmembrane protein): score 0.30; CTD; 1 papers

Disease: Anasarca
UMLS: C0151603
